cytidylyltransferase activity
Arabidopsis thaliana, Gene Ontology annotations

Catalysis of the transfer of a cytidylyl group to an acceptor.

Identifier: GO:0070567
Parent terms: is a nucleotidyltransferase activity
Child terms with annotated genes: choline-phosphate cytidylyltransferase activity (2); ethanolamine-phosphate cytidylyltransferase activity (1); phosphatidate cytidylyltransferase activity (6); 3-deoxy-manno-octulosonate cytidylyltransferase activity (1); 2-C-methyl-D-erythritol 4-phosphate cytidylyltransferase activity (1); CC tRNA cytidylyltransferase activity (1)
Aspect: molecular function
Evidence codes: IEA electronic annotation

Genes annotated directly (1):
- ISPD (Nucleotide-diphospho-sugar transferases superfamily protein): enables, IEA

Further genes annotated to more specific terms (11):
- AT1G22660 (Polynucleotide adenylyltransferase family protein)
- AT3G47630 (translocator assembly/maintenance protein)
- AT4G26770 (Phosphatidate cytidylyltransferase family protein)
- CCT1 (phosphorylcholine cytidylyltransferase)
- CCT2 (phosphorylcholine cytidylyltransferase2)
- CDS1 (CDP-diacylglycerol synthase 1)
- CDS2 (cytidinediphosphate diacylglycerol synthase 2)
- CDS4 (cytidinediphosphate diacylglycerol synthase 4)
- CDS5 (cytidinediphosphate diacylglycerol synthase 5)
- CKS (Nucleotide-diphospho-sugar transferases superfamily protein)
- PECT1 (phosphorylethanolamine cytidylyltransferase 1)
